# PD228373

Organism: Homo sapiens
Source: Probes & Drugs

Targets (8):
- ATM (ATM serine/threonine kinase): biochemical pActivity 4.45
- CASP3 (caspase 3): biochemical pActivity 4.65
- NPSR1 (neuropeptide S receptor 1): biochemical pActivity 4.9
- RAB9A (RAB9A, member RAS oncogene family): biochemical pActivity 5.25
- SENP6 (SUMO specific peptidase 6): biochemical pActivity 4.74
- SENP7 (SUMO specific peptidase 7): biochemical pActivity 5.31
- SENP8 (SUMO peptidase family member, NEDD8 specific): biochemical pActivity 4.57
- TDP1 (tyrosyl-DNA phosphodiesterase 1): biochemical pActivity 4.65
